Disease: neurodevelopmental disorder with microcephaly, cortical malformations, and spasticity
Species: Xenopus tropicalis
Database: Alliance of Genome Resources disease annotations
Description: An autosomal recessive intellectual developmental disorder characterized by developmental delay, microcephaly, impaired speech and ambulation, epilepsy, and cortical malformations, with a relatively wide spectrum of severity ranging from early death to intellectual disability with mild motor impairment, that has material basis in homozygous or compound heterozygous mutation in the TMX2 gene on chromosome 11q12.
Identifier: DOID:0070832
Synonyms: NEDMCMS; VANDERVORE-SCHOT SYNDROME
Parent terms: is a autosomal recessive intellectual developmental disorder; is a microcephaly; is a Muscle Spasticity
Evidence codes: IEA electronic annotation

Associated genes (1):
- tmx2 (thioredoxin related transmembrane protein 2): implicated via orthology, IEA based on TMX2 (Hsa)
